GO term: fructose 1,6-bisphosphate metabolic process
Species: Caenorhabditis elegans
Database: Gene Ontology annotations
Description: The chemical reactions and pathways involving fructose 1,6-bisphosphate, also known as FBP. The D enantiomer is a metabolic intermediate in glycolysis and gluconeogenesis.
Identifier: GO:0030388
Synonyms: fructose 1,6-bisphosphate metabolism
Parent terms: is a organophosphate metabolic process; is a carbohydrate derivative metabolic process
Aspect: biological process
Evidence codes: IBA biological aspect of ancestor

Genes annotated directly: involved in, IBA (4):
- aldo-1 (Fructose-bisphosphate aldolase 1)
- aldo-2 (Fructose-bisphosphate aldolase 2)
- pfk-1.1 (ATP-dependent 6-phosphofructokinase 1)
- pfk-1.2 (ATP-dependent 6-phosphofructokinase 2)
